# PMC3500769-srep00875-s3.xls-CEBP-Time 1 CEBPA

Organism: Homo sapiens
Source: Enrichr library Rummagene transcription factors
Set type: gene sets mined from supplementary tables of open-access papers
Resource: https://rummagene.com/

Genes (411):
AAMDC, ABL2, ADAM21, ADORA1, AMPD1, ANGEL1, ANKRD11, ANO1, ANP32E, AP4B1, AP4E1, APPBP2, ARFGEF2, ARHGEF18, ARL4D, ASTN1, ATL1, ATOSA, ATP1A1, ATP4A, ATP6V1G3, ATP8B4, ATP9A, AVPR1A, AVPR1B,
B3GNT6, BCAS1, BCAS2, BCAS3, BCL2L1, BCL2L10, BCL2L15, BCL9, BMP7, BRINP3, BRIP1, BRMS1L, BTG2, BTRC, CA4, CACNA1C, CACNA1E, CAMSAP2, CAND1, CASQ2, CBLN4, CCDC177, CCDC83, CCM2L, CCN1,
CD101, CD160, CD1D, CD44, CDC27, CDC50B, CDH13, CDH4, CDKL1, CDYL2, CELF3, CEP128, CHCT1, CHD1L, CHD6, CHEK2, CHIT1, CIPC, CLEC14A, CLTC, CMC2, CNTNAP4, CPB2, CR1, CR1L,
CR2, CRISPLD2, CSDE1, CSRP1, CTCFL, CTSS, CYP19A1, CYP24A1, DCAF5, DCC, DCLRE1B, DEFB118, DEFB119, DEFB123, DENND2C, DHRS7, DHX32, DHX40, DLST, DMXL2, DOK5, DPT, DPY19L2, DPY19L2P1, DPY19L2P2,
DTD1, DTWD1, DUSP15, DYRK3, EEIG2, EIF4B, ELF5, EML1, EML5, EMSY, ERG28, ESD, ESR2, EVL, EYA2, FAM20B, FAM227B, FANK1, FAR1, FASLG, FCF1, FCHSD2, FGF7, FLG2, FLRT2,
FMO2, FMO5, FMOD, FOXA1, FRMD6, FUT8, GABPB2, GAN, GDAP2, GJA8, GMFB, GNAS, GNB5, GNS, GPALPP1, GPATCH2L, GPHN, GPR139, GSG1L, GTF2A1, HAO1, HCK, HEATR6, HIPK1, HJV,
HM13, HMCN1, HMGCS2, HORMAD1, HOXC13, HRNR, HSD17B2, HTATIP2, HTR2A, HYDIN, IER5, INTS2, IVNS1ABP, JDP2, KCND3, KCNH5, KCNK2, KCNT2, KIAA0586, KIFAP3, KLHDC4, LCP1, LDHC, LEO1, LIMA1,
LRCH1, LRFN5, LRRC42, LRRC4C, LRRN2, MAB21L3, MACROD2, MAF, MAGI3, MAPK6, MARCHF10, MARK3, MBTPS1, MC3R, MCL1, MDM4, MED13, MED6, METTL15, METTL15P1, MICAL2, MIDEAS, MIPOL1, MLH3, MNAT1,
MON2, MPHOSPH6, MR1, MROH9, MRPL48, MTHFSD, MTIF3, MYLK2, MYO5A, MYO5C, MYRFL, NAV1, NCF2, NCOA3, NECAB2, NEU3, NGF, NHLH2, NLE1, NOTCH2, NPEPL1, NRAS, NRXN3, NTNG1, NUFIP1,
NUMA1, NUMB, NUP107, OLFML3, ONECUT1, OTUD7B, PAK1, PALS1, PAPLN, PAPPA2, PARD6B, PARN, PCK1, PCNX1, PDC, PDE3A, PDE4DIP, PDZK1, PDZK1P1, PECAM1, PFDN4, PHACTR3, PHGDH, PHTF1, PLA2G4A,
PLCG1, PLCG2, PLEK2, PLEKHB1, PLXDC2, PMEPA1, POGZ, PPM1A, PPM1D, PPM1E, PPP1R12B, PPP1R36, PPP4R3A, PPP6R3, PREX1, PRMT3, PRMT6, PRPF3, PRR13, PSMA8, PSMB4, PTPN22, PTPRB, PTPRC, PTPRM,
PTPRT, RAB22A, RAB29, RAB3IP, RABGAP1L, RAD51B, RAD51C, RAE1, RBFOX1, RBM38, RBM4B, RC3H1, REG4, RELT, RGS6, RGS8, RGSL1, RIPOR3, RO60, RPL10L, RPS3, RPS6KB1, RSBN1, RTEL1, RUBCNL,
S100A10, S100A11, SALL4, SAXO6, SDR42E1, SEC14L1, SEC16B, SEC22B, SEL1L, SELL, SIKE1, SIPA1L1, SIX6, SKA2, SLC11A2, SLC22A15, SLC24A3, SLC25A21, SLC25A24, SLC27A2, SLC38A6, SLC60A1, SLC8A3, SLIRP, SOX13,
SP1, SPATA17, SPCS2, SPO11, SPPL2A, SPTLC2, SRGAP1, STX16, STX6, SULF2, SYCP1, SYT6, SYTL2, SYVN1, TAFA2, TBX2, TBX4, TDRD5, TEX14, TEX2, TFAP2C, TGFB2, TGFB3, THAP12, THEM4,
TIPE3, TLK2, TMEM183A, TMEM183BP, TMEM260, TMEM81, TMOD2, TMOD3, TNNI1, TOP1, TOR1AIP1, TOR1AIP2, TPM3, TPT1, TPT1P8, TPX2, TRIM33, TRIM37, TSC22D1, TSG101, TSHB, TSHZ2, TSPAN2, TTC6, TTLL5,
TTLL9, TUBD1, TUFT1, UEVLD, USH2A, USP14, USP32, USP6, USP8, UVRAG, VAC14, VANGL1, VAPB, VAV3, VMP1, VPS45, VRTN, WDR72, WDR74, WWOX, XKR7, XPR1, YBEY, YPEL2, ZBP1,
ZC3H13, ZCRB1, ZDHHC13, ZFP64, ZFYVE1, ZHX3, ZMYND8, ZNF205, ZNF217, ZNF281, ZNF880

Study: PMC3500769
